# 11694447-Figure4b

Organism: Homo sapiens
Source: Harmonizome dataset GeneSigDB Published Gene Signatures
Set type: PubMedID
Association: gene-PubMedID associations by PubMedID of publication reporting gene signature
Measurement: association by data aggregation

Genes (48):
ACSM3 AQP3 ARPC1A BYSL CAMLG CCNF CCNH CIITA CPT2 CTBP1 DUSP5 ETV5 FECH GDI2 GPR3 GYPA GYPB GYPE HSPA1B HYAL1 IDI1 IFI16 LDLR MANF NEFH
NQO1 NR2C2 PDCD4 PIM1 PIM2 PMP22 PPIF PTPN1 PTPRC RFC1 RPS6KA3 RUNX1T1 SAC3D1 SERPINI1 SLC20A1 SLC26A2 SLC39A14 SOX4 TDG TNFSF10 TRIB2 TXNIP WT1

Study: PMID:11694447
Link: http://genesigdb.org/genesigdb/signaturedetail.jsp?signatureId=11694447-Figure4b
